Organism: Homo sapiens
Source: CellMarker 2.0
Tissue: Peripheral blood
Condition: Renal Cell Carcinoma

Marker genes (2):
- TBX21 (T-box transcription factor 21): experiment (PMID 32073142)
- GNLY (granulysin): experiment (PMID 32073142)

Cell type: Natural killer cell, Peripheral blood, Renal Cell Carcinoma
Cell Ontology: CL:0000623
Papers: Characteristics, dynamic changes, and prognostic significance of TCR repertoire profiling in patients with renal cell carcinoma. The Journal of pathology 2020 (PMID 32073142)
